Organism: Danio rerio
Source: ZFIN single-gene phenotypes, by affected structure or process
Aspect: zebrafish anatomy

Genes whose perturbation gives this phenotype (3):
- foxh1 (forkhead box H1): (heart development decreased process quality) foxh1<pr1/pr1>; twu34Tg ZDB-PUB-130208-3
- spaw (southpaw): (heart development decreased process quality) twu34Tg + MO3-spaw ZDB-PUB-130208-3
- tal1 (T-cell acute lymphocytic leukemia 1): (morphogenesis of an epithelial sheet decreased process quality) WT + MO5-tal1 + MO6-tal1 ZDB-PUB-131029-15; (morphogenesis of an epithelial sheet decreased process quality) zn1Tg + MO5-tal1 + MO6-tal1 ZDB-PUB-131029-15

Phenotype: presumptive endocardium
Portion of tissue that is part of the heart tube and will become the endocardium.
Identifier: ZFA:0001724
Parent terms: is a anatomical entity; is a portion of tissue; part of heart tube
